Set: Increased Circulating Magnesium Level (MP:0010092)
Species: Mus musculus
Database: Enrichr library KOMP2 Mouse Phenotypes 2022
Set type: genes associated with a phenotype
Resource: https://www.mousephenotype.org/

Genes (28):
Batf3, Cxcr2, Cyb561, Dbn1, Ddx56, Dhcr24, Dph6, Dusp1, Dynlrb2, Hdac8, Ifih1, Ints12, Kat14, Kcne2, Kcnv2, Kdm4b, Klhl18, Lonrf3, Nr0b1, Pfn1, Rhbdf2, S100b, Sgms1, Slc16a2, Slc20a2,
Tead3, Trmt10a, Trrap
